hydroxymethylglutaryl-CoA hydrolase activity
Sus scrofa, Gene Ontology annotations

Catalysis of the reaction: (S)-3-hydroxy-3-methylglutaryl-CoA + H2O = 3-hydroxy-3-methylglutarate + CoA + H+.

Identifier: GO:0047994
Parent terms: is a acyl-CoA hydrolase activity
Aspect: molecular function
Evidence codes: IEA electronic annotation

Genes annotated directly (1):
- ACOT8 (acyl-CoA thioesterase 8): enables, IEA
